Hematopoietic Stem Cell Germ Human
Homo sapiens, Enrichr library CellMarker 2024

Set type: marker genes of a cell type
Resource: http://bio-bigdata.hrbmu.edu.cn/CellMarker/

Genes (9):
- CD164 (CD164 molecule)
- CD34 (CD34 molecule)
- CD38 (CD38 molecule)
- CXCR4 (C-X-C motif chemokine receptor 4)
- KIT (KIT proto-oncogene, receptor tyrosine kinase)
- NOTCH1 (notch receptor 1)
- PROM1 (prominin 1)
- THY1 (Thy-1 cell surface antigen)
- VCAM1 (vascular cell adhesion molecule 1)
